Myb (Myb oncogene-like)
Drosophila melanogaster, TFLink, small-scale evidence

Targets (1):
- Cp18 (Chorion protein 18): DNase I footprinting,inferred by curator [ORegAnno,REDfly]; PMID 20965965, 26578589, 12490953
